# regulation of neuronal synaptic plasticity

Organism: Homo sapiens
Source: Harmonizome dataset GO Biological Process Annotations 2025
Set type: biological process
Association: gene-biological process associations from curated gene annotations
Measurement: association by literature curation

A process that modulates neuronal synaptic plasticity, the ability of neuronal synapses to change as circumstances require. They may alter function, such as increasing or decreasing their sensitivity, or they may increase or decrease in actual numbers. (Gene Ontology, GO_0048168)

Genes (36):
- ACP4 (acid phosphatase 4)
- APOE (apolipoprotein E)
- APP (amyloid beta precursor protein)
- ARC (activity regulated cytoskeleton associated protein)
- CAMK2A (calcium/calmodulin dependent protein kinase II alpha)
- CAMK2B (calcium/calmodulin dependent protein kinase II beta)
- CAMK2D (calcium/calmodulin dependent protein kinase II delta)
- CAMK2G (calcium/calmodulin dependent protein kinase II gamma)
- CLN3 (CLN3 lysosomal/endosomal transmembrane protein, battenin)
- DBN1 (drebrin 1)
- DRD2 (dopamine receptor D2)
- EPHB2 (EPH receptor B2)
- GPRIN1 (G protein regulated inducer of neurite outgrowth 1)
- GRIK5 (glutamate ionotropic receptor kainate type subunit 5)
- GRIN2A (glutamate ionotropic receptor NMDA type subunit 2A)
- GRIN2B (glutamate ionotropic receptor NMDA type subunit 2B)
- GRIN2C (glutamate ionotropic receptor NMDA type subunit 2C)
- GRIN2D (glutamate ionotropic receptor NMDA type subunit 2D)
- LLGL1 (LLGL scribble cell polarity complex component 1)
- MCTP1 (multiple C2 and transmembrane domain containing 1)
- NCDN (neurochondrin)
- NETO1 (neuropilin and tolloid like 1)
- NSMF (NMDA receptor synaptonuclear signaling and neuronal migration factor)
- PPFIA3 (PPFI scaffold protein A3)
- RAB3A (RAB3A, member RAS oncogene family)
- RAB3GAP1 (RAB3 GTPase activating protein catalytic subunit 1)
- RAB5A (RAB5A, member RAS oncogene family)
- SHISA6 (shisa family member 6)
- SHISA8 (shisa family member 8)
- SHISA9 (shisa family member 9)
- SLC4A10 (solute carrier family 4 member 10)
- SLC8A2 (solute carrier family 8 member A2)
- SYAP1 (synapse associated protein 1)
- SYNGR1 (synaptogyrin 1)
- SYP (synaptophysin)
- ZDHHC2 (zDHHC palmitoyltransferase 2)

Link: http://amigo.geneontology.org/amigo/term/GO:0048168
